cerebellar Purkinje cell layer structural organization
Macaca mulatta, Gene Ontology annotations

The process that contributes to the act of creating the structural organization of the cerebellar Purkinje cell layer. This process pertains to the physical shaping of a rudimentary structure. The Purkinje cell layer lies just underneath the molecular layer of the cerebellar cortex. It contains the neuronal cell bodies of the Purkinje cells that are arranged side by side in a single layer. Candelabrum interneurons are vertically oriented between the Purkinje cells. Purkinje neurons are inhibitory and provide the output of the cerebellar cortex through axons that project into the white matter. Extensive dendritic trees from the Purkinje cells extend upward in a single plane into the molecular layer where they synapse with parallel fibers of granule cells.

Identifier: GO:0021693
Synonyms: cerebellar Purkinje cell layer structural organisation
Parent terms: is a anatomical structure arrangement; part of cerebellar Purkinje cell layer morphogenesis; part of cerebellar cortex structural organization
Aspect: biological process
Evidence codes: IEA electronic annotation

Genes annotated directly (2):
- DLL1 (delta like canonical Notch ligand 1): involved in, IEA
- KIF14 (kinesin family member 14): involved in, IEA
